# lumbar ganglion NPY neuron, peripheral nervous system

Organism: Homo sapiens
Source: Human Reference Atlas ASCT+B tables
Organ: peripheral nervous system
References: Järvi (1990)  http://dx.doi.org/10.1007/BF01885786; http://dx.doi.org/10.1007/BF01885786

Protein markers (1):
- NPY (neuropeptide Y)

Located in: Lumbar ganglion
